Organism: Homo sapiens
Source: Harmonizome dataset DisGeNET Gene-Disease Associations
Set type: disease
Association: gene-disease associations curated from genetic association studies
Measurement: genetic association by data aggregation from genome-wide association and other genetic association studies

Genes (29):
- ALPP (alkaline phosphatase, placental)
- ARX (aristaless related homeobox)
- ASRGL1 (asparaginase and isoaspartyl peptidase 1)
- ATRNL1 (attractin like 1)
- CCDC85C (coiled-coil domain containing 85C)
- CCL27 (C-C motif chemokine ligand 27)
- CRISPLD2 (cysteine rich secretory protein LCCL domain containing 2)
- DBNL (drebrin like)
- DCHS1 (dachsous cadherin-related 1)
- DCX (doublecortin)
- EML1 (EMAP like 1)
- FAT4 (FAT atypical cadherin 4)
- KIF2A (kinesin family member 2A)
- LAMB1 (laminin subunit beta 1)
- LLGL1 (LLGL scribble cell polarity complex component 1)
- MNT (MAX network transcriptional repressor)
- NAT10 (N-acetyltransferase 10)
- OCRL (OCRL inositol polyphosphate-5-phosphatase)
- PAFAH1B1 (platelet activating factor acetylhydrolase 1b regulatory subunit 1)
- PDLIM3 (PDZ and LIM domain 3)
- RAPGEF2 (Rap guanine nucleotide exchange factor 2)
- RMDN1 (regulator of microtubule dynamics 1)
- RMDN2 (regulator of microtubule dynamics 2)
- RMDN3 (regulator of microtubule dynamics 3)
- SLC17A5 (solute carrier family 17 member 5)
- SLPI (secretory leukocyte peptidase inhibitor)
- SYBU (syntabulin)
- TUBG1 (tubulin gamma 1)
- VLDLR (very low density lipoprotein receptor)

Set: Subcortical Band Heterotopia
Link: https://www.disgenet.org/browser/0/1/0/C1848201
